Gene set: Melorheostosis, Isolated
Species: Homo sapiens
Database: Harmonizome dataset DisGeNET Gene-Disease Associations
Link: https://www.disgenet.org/browser/0/1/0/C3149631
Set type: disease
Association: gene-disease associations curated from genetic association studies
Measurement: genetic association by data aggregation from genome-wide association and other genetic association studies

Genes (35):
NOTCH1, GAGE4, HBA1, SLC1A1, MAP2K1, BAGE, GAGE5, GAGE1, PRDM16, HBA2, HBB, MYC, KRAS, CD274, LEMD3, SMIM10L2A, HBG2, HBD, HLA-C, SMIM10L2B, SSX2, ALAS1, TGFB1, MIA, PDCD5,
SOX10, VIM, HBG1, CCL2, ATP7A, SSX2B, GATA1, HBE1, CPO, PTGS2
